SPINOCEREBELLAR ATAXIA, AUTOSOMAL RECESSIVE 1
Homo sapiens, DisGeNET, all sources

UMLS: C1853761
Class: Disease or Syndrome

Score 0.3 or more (3):
SETX, APTX, PIK3R5

Score below 0.1, mostly text-mined (18):
- PNKP (polynucleotide kinase 3'-phosphatase)
- FXN (frataxin)
- AFP (alpha fetoprotein)
- MORF4 (mortality factor 4 (pseudogene))
- ALB (albumin)
- KIF1A (kinesin family member 1A)
- ITPR1 (inositol 1,4,5-trisphosphate receptor type 1)
- POLG (DNA polymerase gamma, catalytic subunit)
- SPTBN2 (spectrin beta, non-erythrocytic 2)
- TTPA (alpha tocopherol transfer protein)
- XRCC1 (X-ray repair cross complementing 1)
- DHX16 (DEAH-box helicase 16)
- WASF1 (WASP family member 1)
- DDX46 (DEAD-box helicase 46)
- SACS (sacsin molecular chaperone)
- DDX19A (DEAD-box helicase 19A)
- CANT1 (calcium activated nucleotidase 1)
- XRCC6P5 (X-ray repair cross complementing 6 pseudogene 5)
